Organism: Rattus norvegicus
Source: Rat Genome Database disease ontology annotations
Evidence codes: ISO sequence orthology

Genes annotated directly (1):
- Kl (Klotho): susceptibility, ISO PMID:16973281

Disease: intracranial embolism
Blocking of a blood vessel in the SKULL by an EMBOLUS which can be a blood clot (THROMBUS) or other undissolved material in the blood stream. Most emboli are of cardiac origin and are associated with HEART DISEASES. Other non-cardiac sources of emboli are usually associated with VASCULAR DISEASES.
Identifier: DOID:4372
Synonyms: Brain Emboli; Brain Embolism; Brain Embolus; Cerebral Emboli; Cerebral Embolism; Cerebral embolism with cerebral infarction
Parent terms: is a cerebrovascular disease; is a Intracranial Embolism and Thrombosis
